Organism: Xenopus laevis
Source: Gene Ontology annotations
Aspect: molecular function
Evidence codes: IEA electronic annotation; ISS sequence or structural similarity

Genes annotated directly (3):
- csde1.L (cold shock domain containing E1 L homeolog): enables, IEA
- csde1.S (cold shock domain containing E1 S homeolog): enables, IEA
- dhx9.L (DEAH-box helicase 9 L homeolog): enables, ISS

GO term: RISC complex binding
Binding to a RISC complex.
Identifier: GO:1905172
Synonyms: RNA-induced silencing complex binding
Parent terms: is a ribonucleoprotein complex binding
